Vesicular stomatitis Indiana virus (strain 85CLB South America): curated Gene Ontology annotations
Source: UniProt-GOA
Evidence codes: IPI physical interaction; ISS sequence or structural similarity

negative stranded viral RNA replication (biological process, GO:0039689)
- L (RNA-directed RNA polymerase L): involved in, ISS

symbiont-mediated suppression of host transcription initiation from RNA polymerase II promoter (biological process, GO:0039602)
- M (Matrix protein): involved in, ISS

host cell cytoplasm (cellular component, GO:0030430)
- P (Phosphoprotein): located in, ISS
- L: located in, ISS
- M: located in, ISS
- N (Nucleoprotein): located in, ISS

host cell endomembrane system (cellular component, GO:0033645)
- M: located in, ISS

host cell membrane (cellular component, GO:0033644)
- G (Glycoprotein): located in, ISS

host cell nuclear membrane (cellular component, GO:0044200)
- M: located in, ISS

host cell nucleus (cellular component, GO:0042025)
- M: located in, ISS

virion membrane (cellular component, GO:0055036)
- G: located in, ISS

GTPase activity (molecular function, GO:0003924)
- L: enables, ISS

protein binding (molecular function, GO:0005515)
- M: enables, IPI with UniProtKB:Q96J02 PMID:37100772
